# KCI-MOH1

Organism: Homo sapiens
Source: Enrichr library DepMap CRISPR GeneDependency CellLines 2023
Set type: genes whose CRISPR knockout reduces the fitness of a cancer cell line
Resource: https://depmap.org/

Genes (373):
COG2, PTBP1, ANKRD52, INTS13, COA7, MTHFD1, ARMC10, GART, CEACAM6, UXS1, DICER1, ELF3, KLF5, KLHDC8A, OR6C6, CNPY2, SOWAHC, COQ5, RPIA, RAD54L2, MT1G, COX15, CHCHD3, ADSS2, CBX7,
CAD, KRT86, PPARGC1B, RAB10, EXOC2, NDUFV1, ALX3, COG6, FAF2, JAK1, ZNF384, ZBTB7A, KAT2A, EIF3L, H2AC25, MGAT1, ZC3H13, CYFIP1, CENPP, RAB6A, SLC25A5, CHTF8, BAP1, COX5B, MT2A,
RAC3, CMAS, SRRM2, LRRC71, STXBP3, IGLON5, AKR1B15, UBE2J2, PTAR1, TENT4B, NAMPT, MZT2A, PRAMEF12, APH1A, SLC39A10, SLC4A7, FNDC10, GRXCR2, ABHD17A, EFR3A, GRK2, ID1, NMNAT1, PSMG1, SMARCD1,
PFAS, SSBP3, CUL2, PEX13, RASA4, DPH6, UBA5, DPH2, KRAS, CYB5B, LPCAT3, SHOC2, DNAJC19, NXT1, CCDC25, WDR4, GLMN, DLST, RBM15, MAPKAP1, PRPH, NCKAP1, MEN1, COG7, ARPC2,
MCTS1, TRAF2, HEATR6, TAF1D, TKT, PEX6, RCC2, SAMD4B, PCDHGA7, DET1, DSTN, OR4D9, JADE2, CITED4, RNF181, OST4, ENSA, CAPRIN1, ARHGAP23, ZNF593, INTS15, MOGS, TNPO1, CEP43, ATP6V0E1,
TIMM17A, ALG10B, TOX4, POT1, NCOA4, SLC35A1, OR4C46, GOLGA8M, RPRD2, FZD5, BCS1L, MEAF6, WDR48, UAP1, IMMT, SCAF1, MSL1, RGP1, METTL1, UGP2, RFK, FOSL1, IDH3A, REV3L, NFKBIE,
CDK6, ENO1, BRK1, KRTAP9-6, SNAP29, RAF1, KMT2A, IGF1R, UBE2V1, PRAMEF20, RARS2, VPS52, SYT5, RXRA, OLA1, TSC22D2, PTDSS1, ADAT3, HSD17B4, MED10, INTS14, HSBP1, ICMT, CADM4, RABIF,
EMC1, SLC7A5, PEX10, LRRC10B, CYC1, MAPK1, CHTF18, KLF16, MRE11, TMEM80, STX4, ERCC4, RTRAF, FURIN, PIK3CA, CEP152, IMPDH2, PXN, UFL1, FAM168A, ATP5MG, SYT2, LIN28A, H1-8, SLC25A10,
PLEC, LAGE3, ATF7, FKBP1A, THOC6, IRS2, LIN54, COX11, ABI1, VPS16, AURKAIP1, IFITM2, DOLK, TRMT6, OR2L5, FBXO11, PRCC, EIF5AL1, HEMK2, VTI1B, NSMCE1, TADA1, RTTN, USE1, PEX1,
PAXIP1, USP1, UTP14A, EHMT2, FBLIM1, EDC4, SAMD4A, ATIC, TTC7A, ASF1B, TEAD3, VPS54, MIMS1, FPGS, RANBP3, YEATS2, RNF123, KCTD10, SETDB1, LRRC3C, VMA21, KATNB1, ZNF658, MTCH2, FCHO2,
WASF2, RBM33, TUFM, CCNC, EAF1, SLC2A1, EGFR, XRCC2, TACC3, TCERG1, PIK3R4, UMPS, PTTG1, AASDHPPT, CEND1, ARHGAP29, GET1, MYBL2, STT3A, OR1E2, NFE2L2, RNF41, GCSH, SEPHS2, ACOX1,
GOLGA8N, PLEKHN1, TSLIG3C, PGM3, MARCHF5, ABCD1, MARK2, B3GAT3, BRMS1, TADA3, MBTPS2, ORC3, KRT31, CCP110, PRKRIP1, DHX35, CAMLG, ZBED4, LRRC57, PTP4A2, CAND1, TIPARP, HOXA9, RRP36, SUOX,
THAP12, KDM8, LAMTOR4, NFKB2, RCOR2, SLC1A5, TUBG2, STT3B, ADAT2, ICE2, LIFR, CTNNB1, AQP7, DRAP1, NACA2, ERCC6L, TEN1, CTBP2, TUBE1, UNC45A, HUS1, TCFL5, RABL2A, MGAT2, AIFM1,
COX6B1, HLA-C, FLII, SLC7A1, TMEM82, ANKRD11, WWTR1, PYM1, LCE3A, LRRC37A3, HBS1L, TRMT61A, KRTAP10-9, TUBD1, RHPN1, PPARG, ZNF143, NAF1, SETD2, PMM2, ALG8, UFM1, CIRSR, HOXD13, SLC3A2,
RNASEH2C, SLC35A2, UNC50, TADA2B, RRAGC, KHDRBS1, DENND4C, NAA35, ARHGEF7, TAF6L, MRPS6, PPP6C, SLMAP, TLE3, DDX1, POLE4, OTUD5, SOS1, H4C7, GMNN, PAGR1, DHODH, DPH1
